erythrocyte differentiation
Mus musculus, Gene Ontology annotations

The process in which a myeloid precursor cell acquires specializes features of an erythrocyte.

Identifier: GO:0030218
Synonyms: erythrocyte cell differentiation; erythropoiesis; RBC differentiation; red blood cell differentiation
Parent terms: is a myeloid cell differentiation; part of erythrocyte homeostasis
Child terms with annotated genes: enucleate erythrocyte differentiation (16); nucleate erythrocyte differentiation (2); erythrocyte development (54); definitive erythrocyte differentiation (5); primitive erythrocyte differentiation (5)
Aspect: biological process
Evidence codes: IBA biological aspect of ancestor; IDA direct assay; IEA electronic annotation; IGI genetic interaction; IMP mutant phenotype; ISO sequence orthology; ISS sequence or structural similarity; TAS traceable author statement

Genes annotated directly (68):
- Nfe2l1 (nuclear factor, erythroid derived 2,-like 1): acts upstream of or within, IMP (occurs in testicular artery) PMID:9501099
- Mir451b (microRNA 451b): involved in, IGI with Mir144 PMID:30971389; IGI with Mir451a PMID:30971389
- Flvcr1 (feline leukemia virus subgroup C cellular receptor 1): acts upstream of or within, IMP PMID:18258918; ISO | involved in, IBA; IEA
- Hcls1 (hematopoietic cell specific Lyn substrate 1): involved in, IMP PMID:10713104
- Ikzf1 (IKAROS family zinc finger 1): involved in, ISS; ISO
- Hscb (HscB iron-sulfur cluster co-chaperone): acts upstream of or within, IMP PMID:32634119
- Jak2 (Janus kinase 2): involved in, IMP PMID:9590173; IMP PMID:9590174; IBA
- Rcor1 (REST corepressor 1): acts upstream of or within, IMP PMID:24652990 | involved in, IMP PMID:17707228
- Diaph3 (diaphanous related formin 3): acts upstream of or within, IMP PMID:26471482; IMP PMID:33036023
- Ntrn4it1 (netrin 4, intronic transcript 1): acts upstream of or within, IMP PMID:35315911
- Hnrnpu (heterogeneous nuclear ribonucleoprotein U): acts upstream of or within, IMP PMID:28636939
- Kcnq1 (potassium voltage-gated channel, subfamily Q, member 1): involved in, IMP PMID:16314573
- Zfpm1 (zinc finger protein, multitype 1): acts upstream of or within, IMP PMID:20010697; IGI with Gata1 PMID:9230307 | involved in, IBA
- Fech (ferrochelatase): acts upstream of or within, IMP PMID:1939658
- Cdin1 (CDAN1 interacting nuclease 1): involved in, ISS; IBA; IEA; ISO
- Etv2 (ets variant 2): acts upstream of or within, IMP PMID:18462699
- Slc25a5 (solute carrier family 25 (mitochondrial carrier, adenine nucleotide translocator), member 5): involved in, IMP PMID:25613378
- Blvrb (biliverdin reductase B): acts upstream of or within, IMP (occurs in spleen) PMID:33359909; IMP (occurs in bone marrow) PMID:33359909; IMP (part of response to 5-fluorouracil; occurs in bone marrow) PMID:33359909
- Kit (Kit proto-oncogene receptor tyrosine kinase): involved in, IMP PMID:12354381
- Sfxn1 (sideroflexin 1): acts upstream of or within, IMP PMID:11274051
- Ufl1 (UFM1 specific ligase 1): involved in, IMP PMID:25952549
- Uba5 (ubiquitin-like modifier activating enzyme 5): involved in, IMP PMID:21304510
- Casp3 (caspase 3): involved in, IBA; IEA; ISO
- Bloodlinc (Bloodlinc, erythroid developmental long intergenic non-protein coding transcript): acts upstream of or within, IDA PMID:28636939; IMP PMID:28636939
- Bap1 (Brca1 associated protein 1): involved in, IMP PMID:22878500
- Tal1 (T cell acute lymphocytic leukemia 1): acts upstream of or within, IDA PMID:11731461; IMP PMID:11731461; IDA (results in acquisition of features of erythrocyte) PMID:15314159 | involved in, IEA; ISO
- Sp3 (trans-acting transcription factor 3): acts upstream of or within, IMP PMID:12676787
- Ahsp (alpha hemoglobin stabilizing protein): acts upstream of or within, IMP PMID:12066189 | involved in, IEA; IBA
- Mims2 (mitochondrial inner membrane scaffold 2): acts upstream of or within, IMP PMID:39000360 | involved in, ISS; IEA; ISO
- Atp5if1 (ATP synthase inhibitory factor subunit 1): involved in, IMP PMID:23135403; IBA
- Bmp4 (bone morphogenetic protein 4): acts upstream of or within, IDA PMID:15591122
- Mir144 (microRNA 144): involved in, IGI with Mir451a PMID:30971389; IGI with Mir451b PMID:30971389
- Ehbp1l1 (EH domain binding protein 1-like 1): acts upstream of or within, IMP PMID:37042948
- Dnase2a (deoxyribonuclease II alpha): acts upstream of or within, IMP (results in acquisition of features of enucleate erythrocyte) PMID:11375492
- Kmt2e (lysine (K)-specific methyltransferase 2E): involved in, IMP PMID:18854576
- Spi1 (Spi-1 proto-oncogene): acts upstream of or within, IMP PMID:9133423
- Trim10 (tripartite motif-containing 10): acts upstream of or within, IDA PMID:10207104
- Acin1 (apoptotic chromatin condensation inducer 1): involved in, ISS
- Plcb1 (phospholipase C, beta 1): involved in, TAS PMID:19159640
- Mir122 (microRNA 122): acts upstream of or within, IGI with Mir122 PMID:21364282
- Lyn (Lyn proto-oncogene, Src family tyrosine kinase): involved in, IMP PMID:10713104
- Gata1 (GATA binding protein 1): acts upstream of or within, IMP PMID:1302015; IMP (occurs in liver; results in acquisition of features of erythrocyte) PMID:1987478; IMP (results in acquisition of features of erythrocyte) PMID:7867497; IGI with Zfpm1 PMID:9230307; 2 more | involved in, IMP PMID:10700180; IEA
- Dyrk3 (dual-specificity tyrosine phosphorylation regulated kinase 3): involved in, IDA PMID:16524748; IEA; ISO
- Smad5 (SMAD family member 5): acts upstream of or within, IMP PMID:15591122
- Rps19 (ribosomal protein S19): acts upstream of, ISS; ISO
- Gata3 (GATA binding protein 3): acts upstream of or within, IDA PMID:9576834
- Myb (Myb proto-oncogene, transcription factor): involved in, IEA; ISO
- Tmem14c (transmembrane protein 14C): acts upstream of or within, IMP PMID:25157825
- Add1 (adducin 1): acts upstream of or within, IMP PMID:18723693
- Mir451a (microRNA 451a): involved in, IGI with Mir144 PMID:30971389; IGI with Mir451b PMID:30971389
- Rps14 (ribosomal protein S14): involved in, IEA; ISO
- Vps13a (vacuolar protein sorting 13A): acts upstream of or within, IMP PMID:33941276
- Slc1a5 (solute carrier family 1 (neutral amino acid transporter), member 5): involved in, ISO
- Alas2 (aminolevulinic acid synthase 2, erythroid): involved in, IMP PMID:9446639
- Klf1 (Kruppel-like transcription factor 1 (erythroid)): involved in, IMP PMID:22835905; ISO
- Hmga1 (high mobility group AT-hook 1): acts upstream of or within, IMP PMID:15713121
- Adar (adenosine deaminase, RNA-specific): acts upstream of or within, IMP PMID:11099415
- Ptpn2 (protein tyrosine phosphatase, non-receptor type 2): involved in, IMP PMID:9271584
- Epo (erythropoietin): acts upstream of or within, IDA PMID:15591122 | involved in, IBA; IEA; ISO
- Epas1 (endothelial PAS domain protein 1): acts upstream of or within, IMP (occurs in bone marrow; results in acquisition of features of erythrocyte) PMID:17284606 | involved in, IBA
- Exoc6 (exocyst complex component 6): acts upstream of or within, IMP (results in acquisition of features of erythrocyte) PMID:3960859
- Selenow (selenoprotein W): acts upstream of or within, IMP PMID:29615406 | involved in, IBA
- Pknox1 (Pbx/knotted 1 homeobox): acts upstream of or within, IMP (occurs in blood; results in acquisition of features of erythrocyte) PMID:16847320
- Tcea1 (transcription elongation factor A (SII) 1): acts upstream of or within, IMP PMID:16581793
- Chmp5 (charged multivesicular body protein 5): acts upstream of or within, IDA PMID:33036023; IMP PMID:33036023
- Hemgn (hemogen): acts upstream of or within, IMP (occurs in liver; happens during embryo development) PMID:35297980; ISS PMID:35297980
- Sox6 (SRY (sex determining region Y)-box 6): acts upstream of or within, IMP PMID:20711497
- Thra (thyroid hormone receptor alpha): acts upstream of or within, IMP PMID:18203951

Genes annotated directly: involved in, ISS; IEA; ISO (5):
Hspa9, Mfhas1, Mpig6b, Racgap1, Slc25a38

Further genes annotated to more specific terms (58):
- Hbb-b1 (hemoglobin, beta adult major chain)
- Ercc2 (excision repair cross-complementing rodent repair deficiency, complementation group 2)
- Arid4a (AT-rich interaction domain 4A)
- Rac2 (Rac family small GTPase 2)
- Slc11a2 (solute carrier family 11 (proton-coupled divalent metal ion transporters), member 2)
- Adgrf4 (adhesion G protein-coupled receptor F4)
- Hbb-y (hemoglobin Y, beta-like embryonic chain)
- Tspo2 (translocator protein 2)
- Ank1 (ankyrin 1, erythroid)
- Sh2b3 (SH2B adaptor protein 3)
- Cdk5rap3 (CDK5 regulatory subunit associated protein 3)
- Smim1 (small integral membrane protein 1)
- Jmjd6 (jumonji domain containing 6)
- Cdan1 (codanin 1)
- Plek2 (pleckstrin 2)
- Cited2 (Cbp/p300-interacting transactivator, with Glu/Asp-rich carboxy-terminal domain, 2)
- Dmtn (dematin actin binding protein)
- Bpgm (2,3-bisphosphoglycerate mutase)
- Hdac6 (histone deacetylase 6)
- Tgfbr3 (transforming growth factor, beta receptor III)
- Maea (macrophage erythroblast attacher)
- Adgrf5 (adhesion G protein-coupled receptor F5)
- Hbb-bh1 (hemoglobin Z, beta-like embryonic chain)
- Cebpg (CCAAT/enhancer binding protein gamma)
- Hba-x (hemoglobin X, alpha-like embryonic chain in Hba complex)
- Zbtb7a (zinc finger and BTB domain containing 7a)
- G6pd2 (glucose-6-phosphate dehydrogenase 2)
- Vegfa (vascular endothelial growth factor A)
- Klf2 (Kruppel-like transcription factor 2 (lung))
- Hbb-b2 (hemoglobin, beta adult minor chain)
- Slc25a40 (solute carrier family 25, member 40)
- Rhd (Rh blood group, D antigen)
- Lyar (Ly1 antibody reactive clone)
- Smarca4 (SWI/SNF related, matrix associated, actin dependent regulator of chromatin, subfamily a, member 4)
- Sp1 (trans-acting transcription factor 1)
- Med1 (mediator complex subunit 1)
- Ncor1 (nuclear receptor co-repressor 1)
- Abcb10 (ATP-binding cassette, sub-family B member 10)
- Pla2g10 (phospholipase A2, group X)
- L3mbtl3 (L3MBTL3 histone methyl-lysine binding protein)
- Rb1 (RB transcriptional corepressor 1)
- Nemp1 (nuclear envelope integral membrane protein 1)
- Slc4a1 (solute carrier family 4 (anion exchanger), member 1)
- Rac1 (Rac family small GTPase 1)
- Hbq1b (hemoglobin, theta 1B)
- Rps6 (ribosomal protein S6)
- Hbq1a (hemoglobin, theta 1A)
- Nckap1l (NCK associated protein 1 like)
- Mb (myoglobin)
- Rhag (Rh associated glycoprotein)
- Heatr3 (HEAT repeat containing 3)
- Ldb1 (LIM domain binding 1)
- Hba-a1 (hemoglobin alpha, adult chain 1)
- G6pdx (glucose-6-phosphate dehydrogenase X-linked)
- Bcl6 (B cell leukemia/lymphoma 6)
- Srf (serum response factor)
- Tmod3 (tropomodulin 3)
- Id2 (inhibitor of DNA binding 2)
